# sodium ion homeostasis (GO:0055078)

Organism: Danio rerio
Source: FishEnrichr library GO Biological Process 2018
Set type: genes annotated to a Gene Ontology biological process

Genes (21):
atp1a1a, atp1a1b, atp1a2a, atp1a3a, atp1b1a, atp1b1b, atp1b2a, atp1b2b, atp1b3a, atp1b3b, atp1b4, atp6v1aa, gcm2, nherf1a, nr3c1, slc12a1, slc12a10, slc12a2, slc12a3, tfap2b, tmprss3a
